Organism: Homo sapiens
Source: KEA3, ARCHS4.coexp library
Content: genes co-expressed with the kinase across public RNA-seq samples

Co-expressed genes (300):
ABCA7, ABTB1, ACSL1, ADAM8, ADGRE1, ADGRE2, ADGRE3, ADGRE5, ADGRG3, AKNA, ALOX5, ALPL, ANXA11, AP5B1, APOBEC3A, APOBR, AQP9, ARAP1, ARAP3, ARHGAP25, ARHGAP27, ARHGAP30, ARHGAP4, ARHGAP45, ARHGAP9,
ARHGEF1, ARHGEF18, ARRB2, ATG16L2, B3GNT8, BATF2, BCL3, BTN3A1, C5AR1, CASP1, CASP5, CCDC88B, CCR1, CEACAM3, CEBPB, CFP, CHST15, CLEC4D, CLEC4E, CLEC7A, CNN2, CORO1A, CPPED1, CR1, CSF2RB,
CSF2RBP1, CSF3R, CSK, CSNK1G2, CTDSP1, CTSS, CXCR1, CXCR2, CYBA, CYTH1, CYTH4, DENND3, DHX34, DNM2, DOK3, DPEP2, DYSF, EFHD2, EHBP1L1, EHD1, ELF4, ELL, EVI2B, FAM157A, FBRS,
FCGR3A, FCGR3B, FCN1, FFAR2, FGD3, FGR, FLOT2, FMNL1, FOLR3, FOXO4, FPR1, FPR2, FRAT1, FRAT2, FUT7, GCA, GLIPR2, GLT1D1, GMIP, GNAI2, GNB2, GPSM3, GRAMD1A, GRK2, GRK6,
HCAR2, HCAR3, HCG27, HCK, HCLS1, HK3, HLA-A, HLA-B, HLA-C, HLA-E, HRH2, ICAM3, IFITM2, IGF2R, IL17RA, IL4R, IL6R, IMPDH1, IRF1, ISY1-RAB43, ITGAX, ITGB2, ITM2B, JAML, KCNE3,
KLF13, KLF2, LAPTM5, LCP1, LCP2, LFNG, LGALS9, LILRA1, LILRA2, LILRA3, LILRA5, LILRA6, LILRB2, LILRB3, LIMD2, LITAF, LRCH4, LRP10, LRRC25, LRRK2, LSP1, LYN, MAP3K11, MAP3K3, MARK2,
MBOAT7, MCL1, MED25, MEFV, MGAM, MMP25, MNDA, MOB3A, MSRB1, MVP, MX2, MXD1, MYO1F, MYO9B, N4BP1, NADK, NAMPT, NBEAL2, NCF1, NCF1B, NCF1C, NCF2, NCF4, NFAM1, NIBAN1,
NLRC4, NOD2, OGFR, OR52K3P, OSCAR, OXER1, P2RY13, PACSIN2, PARP10, PBX2, PHC2, PHOSPHO1, PIK3CD, PILRA, PITPNM1, PLBD1, PLCB2, PLEKHO2, PLXNC1, PPP1R18, PREX1, PRKCD, PRKD2, PROK2, PSD4,
PSTPIP1, PTAFR, PTK2B, PTPN6, PTPRJ, PXN, R3HDM4, RAB35, RAB43, RARA, RASGRP2, RASGRP4, RASSF2, RGS14, RGS19, RHOG, RIN3, RIPOR2, RNF149, RNF166, RNF19B, RPS6KA1, RXRA, S100A11, S100A8,
S100A9, S1PR4, SAP25, SBNO2, SEC14L1, SECTM1, SELL, SH3BP1, SH3BP2, SH3BP5L, SHISA5, SHKBP1, SIGLEC14, SIGLEC5, SIGLEC9, SIPA1, SIRPA, SIRPB1, SIRPB2, SLC12A9, SLC25A37, SLC25A39, SLC43A2, SLC45A4, SLC6A6,
SMAP2, SORL1, SPI1, SSH2, STAT5B, STAT6, STK10, STK40, STXBP2, SUN2, TAP1, TAP2, TCIRG1, TECPR2, TEPSIN, TFE3, TFEB, TGFB1, THEMIS2, TLR1, TLR2, TLR4, TLR6, TLR8, TMEM154,
TNFAIP2, TNFRSF10C, TNFRSF1A, TNFRSF1B, TNIP1, TRANK1, TREML2, TRIM25, TXNIP, TYK2, TYMP, TYROBP, UNC13D, UNC93B1, VASP, VNN2, WAS, WDTC1, WIPF1, XPO6, YPEL3, ZBTB7B, ZDHHC18, ZNF467, ZYX

Kinase: LIMK2 (LIM domain kinase 2)
